Ubisch body
Homo sapiens, Enrichr library Jensen COMPARTMENTS

Set type: proteins located in a subcellular compartment
Resource: http://compartments.jensenlab.org/

Genes (31):
- 18S
- 28S
- ASPH (aspartate beta-hydroxylase)
- BCL2L10 (BCL2 like 10)
- CADM1 (cell adhesion molecule 1)
- CALB2 (calbindin 2)
- CD34 (CD34 molecule)
- CD82 (CD82 molecule)
- DRD5 (dopamine receptor D5)
- ENG (endoglin)
- FLII (FLII actin remodeling protein)
- GLRA1 (glycine receptor alpha 1)
- IVD (isovaleryl-CoA dehydrogenase)
- KANTR (KANTR integral membrane protein)
- LAX1 (lymphocyte transmembrane adaptor 1)
- LIPN (lipase family member N)
- LOXL1 (lysyl oxidase like 1)
- LSM4 (LSM4 homolog, U6 small nuclear RNA and mRNA degradation associated)
- LYZ (lysozyme)
- MARVELD1 (MARVEL domain containing 1)
- MLANA (melan-A)
- MYOD1 (myogenic differentiation 1)
- PARVA (parvin alpha)
- PTPRC (protein tyrosine phosphatase receptor type C)
- PYDC1 (pyrin domain containing 1)
- SDCBP (syndecan binding protein)
- SERPINB3 (serpin family B member 3)
- SLC7A1 (solute carrier family 7 member 1)
- THY1 (Thy-1 cell surface antigen)
- ZNF135 (zinc finger protein 135)
- ZNF77 (zinc finger protein 77)
